Organism: Sus scrofa
Source: Gene Ontology annotations
Aspect: biological process
Evidence codes: IBA biological aspect of ancestor

Genes annotated directly (1):
- TNNT1 (troponin T1, slow skeletal type): involved in, IBA

GO term: slow-twitch skeletal muscle fiber contraction
A process in which force is generated within slow-twitch skeletal muscle tissue, resulting in a change in muscle geometry. Force generation involves a chemo-mechanical energy conversion step that is carried out by the actin/myosin complex activity, which generates force through ATP hydrolysis. The slow-twitch skeletal muscle is characterized by slow time parameters, low force development and resistance to fatigue.
Identifier: GO:0031444
Synonyms: slow-twitch skeletal muscle fibre contraction
Parent terms: is a twitch skeletal muscle contraction
